Organism: Aspergillus nidulans FGSC A4
Source: Gene Ontology annotations
Aspect: molecular function
Evidence codes: IBA biological aspect of ancestor; IEA electronic annotation

Genes annotated directly (2):
- ANIA_04085 (protein phosphatase 2A structural subunit TPD3): contributes to, IEA
- nemA (Nem1-Spo7 phosphatase catalytic subunit NEM1): enables, IBA

Genes annotated directly: enables, IEA (6):
- fcpA
- ANIA_05980 (Rtr1/RPAP2 family protein phosphatase)
- ptcF (type 2C protein phosphatase PTC5)
- cnaA
- cyaA
- ssuA (RNA polymerase II subunit A C-terminal domain phosphatase)

Genes annotated directly: enables, IBA; IEA (14):
- ANIA_00103 (uncharacterized protein)
- ANIA_00164 (putative serine/threonine-protein kinase ppg1A)
- ANIA_00914 (type 2C protein phosphatase PTC6)
- ANIA_01358
- ANIA_02472
- ANIA_10064 (uncharacterized protein)
- bimG
- cdcA (phosphoprotein phosphatase CDC14)
- phzA (protein ppzA)
- pphA
- ppmA (type 2C protein phosphatase PTC7)
- ppt1
- ptcG (type 2C protein phosphatase PTC1)
- sitA (protein sitA)

Further genes annotated to more specific terms (1):
cnaB

GO term: protein serine/threonine phosphatase activity
Catalysis of the reaction: protein serine phosphate + H2O = protein serine + phosphate, and protein threonine phosphate + H2O = protein threonine + phosphate.
Identifier: GO:0004722
Synonyms: serine/threonine specific protein phosphatase activity
Parent terms: is a phosphoprotein phosphatase activity
Child terms with annotated genes: calcium-dependent protein serine/threonine phosphatase activity (2); [pyruvate dehydrogenase (acetyl-transferring)]-phosphatase activity (1); RNA polymerase II CTD heptapeptide repeat phosphatase activity (3)
